microRNA set: cytosolic calcium ion transport
Species: Mus musculus
Database: miEAA, miRPathDB GO Biological process mature

microRNAs (1):
mmu-miR-16-5p
